Organism: Homo sapiens
Source: Harmonizome dataset GO Biological Process Annotations 2015
Set type: biological process

Genes (20):
WASHC1 VIL1 ARPC2 ARPC5 SPIRE2 ARPC1B ACTR2 SCIN ACTR3B IQGAP2 TRIM27 FMN1 ACTR3C ARPC3 ACTR3 SPIRE1 JMY ARPC1A GSN ARPC5L

Set: actin nucleation
The initial step in the formation of an actin filament, in which actin monomers combine to form a new filament. Nucleation is slow relative to the subsequent addition of more monomers to extend the filament. (Gene Ontology, GO_0045010)
Link: http://amigo.geneontology.org/amigo/term/GO:0045010
